Compound: AZD6482
Species: Homo sapiens
Database: DGIdb

Targets (8):
- ATM (ATM serine/threonine kinase): JAX-CKB
- BRAF (B-Raf proto-oncogene, serine/threonine kinase): JAX-CKB
- PIK3CA (phosphatidylinositol-4,5-bisphosphate 3-kinase catalytic subunit alpha): inhibitor; GuideToPharmacology, JAX-CKB
- PIK3CB (phosphatidylinositol-4,5-bisphosphate 3-kinase catalytic subunit beta): inhibitor; GuideToPharmacology
- PIK3CD (phosphatidylinositol-4,5-bisphosphate 3-kinase catalytic subunit delta): inhibitor; GuideToPharmacology
- PIK3CG (phosphatidylinositol-4,5-bisphosphate 3-kinase catalytic subunit gamma): inhibitor; GuideToPharmacology
- PTEN (phosphatase and tensin homolog): JAX-CKB
- TP53 (tumor protein p53): JAX-CKB
